Organism: Homo sapiens
Source: Enrichr library Rare Diseases GeneRIF Gene Lists
Set type: genes associated with a disease
Resource: https://www.ncbi.nlm.nih.gov/gene/about-generif

Genes (18):
MIR100, PGR, RBM39, TNFAIP3, TP53, NFKB1, RELA, CD5L, MIR150, IL1B, CD36, JARID2, RBM38, LDOC1, RELB, REL, MIR146A, TNF

Gene set: Reticuloendotheliosis
